# plasma membrane proton-transporting V-type ATPase complex

Organism: Homo sapiens
Source: Gene Ontology annotations
Aspect: cellular component
Evidence codes: IBA biological aspect of ancestor

A proton-transporting two-sector ATPase complex found in the plasma membrane.

Genes annotated directly (2):
- ATP6V0D2 (ATPase H+ transporting V0 subunit d2): part of, IBA
- ATP6V0D1 (ATPase H+ transporting V0 subunit d1): part of, IBA

Identifier: GO:0033181
Synonyms: plasma membrane hydrogen ion-transporting ATPase
Parent terms: is a proton-transporting V-type ATPase complex; is a plasma membrane protein complex
